# gga-miR-12258-5p

Organism: Gallus gallus
Source: miRDB v6.0
Method: targets predicted by MirTarget, scored from 50 to 100; a score above 80 is most likely real

Predicted targets, score 80 to 90 (9):
- ACY1 (aminoacylase 1)
- CNTNAP1 (contactin associated protein 1)
- B4GALT6 (beta-1,4-galactosyltransferase 6)
- ENKD1 (enkurin domain containing 1)
- HGSNAT (heparan-alpha-glucosaminide N-acetyltransferase)
- STX8 (syntaxin 8)
- ANO6 (anoctamin 6)
- OGFRL1 (opioid growth factor receptor like 1)
- UNC80 (unc-80 homolog, NALCN activator)

Predicted targets, score 90 to 100 (2):
CBFA2T3, NRK

Transcript models since retired from RefSeq, score 80 or more (5):
XM_015278302, XM_015278708, XM_015292340, XM_015292341, XM_015292853
